Ophthalmoplegia
Homo sapiens, Harmonizome dataset DisGeNET Gene-Phenotype Associations

Link: https://www.disgenet.org/browser/0/1/0/C0029089
Set type: phenotype
Association: gene-phenotype associations curated from genetic association studies
Measurement: genetic association by data aggregation from genome-wide association and other genetic association studies

Genes (205):
ABCA4, ACTA1, ADA2, ADPRS, AGBL5, AGRN, AHI1, AHR, ARHGEF18, ARL2BP, ARL3, ARL6, ATXN2, ATXN3, ATXN7, BBS2, BCS1L, BEST1, BIN1, CA4, CDHR1, CERKL, CFAP418, CHAT, CHRNA1,
CHRNB1, CHRND, CHRNE, CISD2, CLRN1, CNGA1, CNGB1, COL13A1, COX10, COX15, COXFA4, CRAT, CRB1, CRX, DHDDS, DHX38, DNM1L, EARS2, ECEL1, ECHS1, EYS, FA2H, FAM161A, FBN1, FDXR,
FGF14, FOXRED1, FSCN2, GBA1, GPC1, GUCA1B, HACD1, HGSNAT, IDH3A, IDH3B, IFT140, IFT172, IFT88, IMPDH1, IMPG2, IRF2BPL, ITGA7, KCND3, KIAA1549, KIF21A, KIZ, KLHL40, KLHL41, KLHL7, LIPT1,
LMOD3, LRAT, LY6E, MAK, MAP3K20, MERTK, MGME1, MICU1, MT-ATP6, MT-CO1, MT-CO2, MT-CO3, MT-CYB, MT-ND1, MT-ND5, MT-ND6, MTFMT, MTRFR, MUSK, MYH2, MYL2, MYMK, MYO9A, NDUFA10, NDUFA12,
NDUFA13, NDUFA2, NDUFA9, NDUFAF2, NDUFAF3, NDUFAF5, NDUFAF6, NDUFB8, NDUFS1, NDUFS2, NDUFS3, NDUFS4, NDUFS7, NDUFS8, NDUFV1, NDUFV2, NEB, NEK2, NF2, NPC1, NR2E3, NRL, OFD1, OPA1, PABPN1,
PCARE, PDE6A, PDE6B, PDE6G, PDGFB, PDHA1, PET100, PEX11B, PIEZO2, PLEC, PLXND1, POLG, POMGNT1, PPP6R2, PRCD, PROM1, PRPF3, PRPF31, PRPF4, PRPF6, PRPF8, PRPH2, RBP3, RDH12, REEP6,
REV3L, RGR, RHO, RLBP1, ROM1, RP1, RP2, RP9, RPE65, RPGR, RYR1, SAG, SCAPER, SCN4A, SCO2, SDHA, SDHAF1, SDHD, SELENON, SEMA4A, SLC18A3, SLC19A3, SLC25A1, SLC25A4, SLC5A7,
SLC7A14, SLC9A6, SMARCB1, SNAP25, SNRNP200, SPATA7, SPEG, STUB1, SUCLA2, SUFU, SURF1, SYT2, TACO1, TGFB1, TOPORS, TPM2, TPM3, TSPYL1, TTC8, TTN, TUB, TULP1, TWNK, TYMP, USH2A,
VAMP1, VCP, WFS1, ZNF408, ZNF513
